Organism: Mus musculus
Source: MSigDB 2026.2.Mm, Mammalian Phenotype Ontology

Members (8):
- Tnfsf11 (tumor necrosis factor (ligand) superfamily, member 11)
- Tmem53 (transmembrane protein 53)
- Foxf2 (forkhead box F2)
- Gli3 (GLI-Kruppel family member GLI3)
- Rarg (retinoic acid receptor, gamma)
- Rarb (retinoic acid receptor, beta)
- Otx2 (orthodenticle homeobox 2)
- Otx1 (orthodenticle homeobox 1)

Gene set: MP_ABNORMAL_ORBITOSPHENOID_BONE_MORPHOLOGY
any structural anomaly of the bone that is situated in the orbit on either side of the presphenoid; it generally forms a part of the sphenoid in the adult, and may be independent in the young
Exact source: MP:0004457
